# positive regulation of stem cell differentiation

Organism: Gallus gallus
Source: Gene Ontology annotations
Aspect: biological process
Evidence codes: IEA electronic annotation; ISS sequence or structural similarity

Any process that activates or increases the frequency, rate or extent of stem cell differentiation.

Genes annotated directly (3):
- NUDT21 (nudix hydrolase 21): involved in, IEA
- TCF15 (transcription factor 15 (basic helix-loop-helix)): involved in, ISS
- RBM24 (RNA binding motif protein 24): involved in, ISS

Further genes annotated to more specific terms (7):
DHX36, NKX2-5, SOX5, SOX6, SOX9, TBX5, TGFB2

Identifier: GO:2000738
Parent terms: is a positive regulation of cell differentiation; is a regulation of stem cell differentiation
Regulates: positively regulates stem cell differentiation
Child terms with annotated genes: positive regulation of cardioblast differentiation (4); positive regulation of mesenchymal stem cell differentiation (3)
